Organism: Homo sapiens
Source: ChEA3 tissue library, fibroblast
Content: genes co-expressed with the factor in samples of this tissue

Co-expressed genes (300):
C9orf152, AIMP1P2, AF146191.1, RARRES2P4, NHS, RP3-355L5.3, HNRNPA1P45, RP4-687K1.2, CEACAMP11, UBE2Q2P12, SLC7A7, PCDHB15, RP11-136I13.1, BLMH, RP11-80I15.1, RP11-492I2.1, CGB1, ACSM6, RP11-318G8.1, STPG4, MRPL53P1, PDCD11, RP11-1060J15.5, PCNT, RCC2P7,
FAM117A, RP11-474D14.2, UBE2FP3, RP11-178L8.1, PRR14L, ERCC6L2, DDX18P1, AC083863.5, SSR4P1, ZNF133, OR7E33P, CTB-60B18.15, PLEKHG7, ZNF224, KRT18P40, MTND2P38, SMYD4, RBSN, ANP32BP3, FAM76B, ALMS1, FTSJ3, CCDC136, CTD-2651C21.3, RBBP6,
CTD-2194F4.2, CCNT2, FAM53C, GTF3C4, RP11-576C12.1, POGZ, GPR55, OGA, USP9X, RP4-533D7.3, RP1-7G5.5, SEH1L, NUFIP2, CTD-2542C24.14, ANKRD17, USO1, RP11-271K11.5, SMAD5, RPL23AP66, CEP89, MED13, QSER1, LRBA, PPP6R3, RP11-534L6.3,
TRPV4, LACTB, CDC40, UPF3A, DLAT, SCN8A, SMG1P4, CHD1, TDG, PHLPP1, UBA6, AGO2, GGA2, PDE7A, CGB5, PLEKHH1, RPF2, RBM27, DCAF16, TEX15, RAB11FIP4, PPP4R2, BPTF, LYARP1, RPL31P52,
XPO4, PPP1CC, PIK3C2A, CHEK1, TET1, RP11-380G5.3, ALG9, NBEAP1, GCNT2, RP11-392A14.9, FAF2, ARL5B, POU2F1, ELK4, PIK3CG, POLR3G, ELL2P1, RP11-347J14.4, N4BP2, PAK1, ATP2C2, MDN1, SMG1P3, NCOA2, WAPL,
MTND2P16, CECR2, SMAD4, INTS2, STON2, RIF1, FAM169A, JMJD1C, EPB41L4B, PRKD3, METTL8, STRBP, PANK3, SMARCD3, NLN, ADCY2, NUP155, PUS7L, TXLNG, ANAPC1, UBN2, ADD2, BRWD1, ZBTB37, DNAJB14,
NUP43, BMPR1A, TTBK2, FNBP1L, SFMBT1, LIN28B, IRGM, KDM6A, TAOK1, ARFGEF1, ATF7IP, GABRB3, UBE3A, POLR2H, KIF1B, ZNF681, PSME4, PTBP3, SOHLH2, PRKDC, PREX2, WNK3, WWC1, PRKX, SMG1P1,
GINS1, CPSF2, SHPRH, ZNF525, BRWD3, TAF4B, TRIM24, ADGRV1, RP11-62H7.2, TMEM64, KDM1A, HEATR1, CCDC120, LRRC8B, NSD1, GRK3, G3BP1, ZNF121, TASOR2, ZNF850, PDCD7, ABCA3, ACTL7A, ZBTB8B, TRIM71,
KMT2A, PALS2, AGAP1, RBM12B, ESRP1, ZNF462, NCK1, DDX52, ACVR2B, ETF1P2, LIN28A, WDFY2, TICRR, ZNF551, ARHGAP8, HLA-DOA, DDX6, SPSB4, ZFP42, GPR132, E2F5, DUSP16, HNRNPU, DDX18, LIG3,
NANOG, SELENOI, AFF1, FHDC1, HOMER1, XPO1, UGT8, ZNF513, CHD7, SOX13, IPO5, POMK, SMAD2, JADE1, TSLIG2, SETDB1, MBTD1, G6PC1, CHML, NUP205, SP4, RBM24, RANBP2, SALL4, LARS1,
JARID2, ZNF724, GPBP1L1, CNOT1, P2RY1, XPO5, MARK3, AGPAT5, RP11-382A20.3, HELB, CIPC, ATCAY, CNKSR3, SINHCAF, MLLT10, STAP1, ZNF714, CXADR, ACACA, TC2N, KNOP1, GRID2, RBM12, DCP2, RABGAP1L,
IPO7, PTGFR, PRPF38B, MALT1, SMG1, ZBED6, CHD2, NR6A1, CWC22, KIF21B, FGFR2, DAPL1, CHD8, PHF3, AHCTF1, HOATZ, VASH2, ELAVL2, ZDBF2, ZNF562, RBM28, F11R, PIAS1, RP11-255H23.2, ZNF594

Transcription factor: ZBTB24 (zinc finger and BTB domain containing 24)
